# Mixed PDB:200045 gcpool scxfrac rep2

Organism: Homo sapiens
Source: Enrichr library ProteomicsDB 2020
Set type: proteins with high abundance in a cell line or tissue by mass spectrometry
Resource: https://www.proteomicsdb.org/

Genes (200):
NUCLEOLIN, GDF15, SOD2, TPM3, GALNT5, SRSF6, SNRPB2, TMOD3, EPC1, RPL5, CHMP2A, PGAM1, RPUSD2, PGK1, KLK6, HBA2, DAG1, CASZ1, CAST, FAT1, CLEC11A, ITIH3, CD109, GNPDA1, CST3,
ALYREF, APP, TWF1, NSFL1C, GDA, AHDC1, TIMP2, SREBF2, EML4, BLMH, GOT2, LATS1, MET, IVL, SET, GALNT4, CSPP1, GTF2IRD1, NQO1, AGR2, FBLN2, NUCB1, WDR13, EXT2, ADAT1,
CLIC4, ST14, CRIP1, NDRG1, TNRC6C, TXNRD1, AGRN, SIK2, REST, BROX, HDGFL2, LYST, STRN3, LGALS3BP, LAMA3, PSMA7, GOLM1, TTC21B, RAC1, PCOLCE, FSTL1, RPS15, TNFRSF12A, PHF12, SPINT1,
DNAJC13, TKT, BCOR, TPCN1, TINAGL1, PLAU, ITGB8, B2M, EPS8, LARP6, RBBP4, EEF1G, LOXL3, TJP1, KNG1, ZBTB2, MCFD2, TRIM47, CSPG4, SDC4, PROCR, LDLR, CBX1, BTD, KHDRBS1,
SSB, GC, CALB2, UBE2L3, PLXNA2, BARD1, ATP6AP2, LRRFIP1, LCN2, PFKFB2, FBXO11, TIMP1, SERPINB1, PRAME, AKR1C2, LMTK2, PKM, CANT1, CTSZ, CCT5, STARD13, RBBP7, TNRC18, LSR, LOXL2,
CTSC, KDM6A, IGFBP4, FLNB, LAMA4, CCDC43, EIF4B, HMGA1, SPARC, PHF21A, HSPG2, USP40, CLSTN1, ALB, ARHGAP39, LGMN, APLP2, LAMC2, FCER1G, PTGES3, PPP1R1B, FAAP100, SERPINE1, NUDT5, CD44,
JAG1, AKR1B10, TGFBI, SERPINB5, SERPINC1, SOX9, RGL2, TBX3, MVP, THADA, HMGN2, NIN, PHPT1, TXN, HMGN3, TGFB2, PCSK9, CORO1B, NDEL1, FTH1, C5, CDH17, CNDP2, PNPO, FN1,
SNX14, EVI5, POLI, SUMO2, B4GALT4, PUS7, DBI, SENP6, SCRN2, CES2, ADAM10, SERPINF1, IGSF8, A2M, GAL, COL6A3, GABARAP, TRERF1, CBFA2T2, CDH3, PXDN, SEMA3C, IGFBP6, MANSC1, PGM2
